Gene list: calcium ion binding (GO:0005509)
Species: Drosophila melanogaster
Database: FlyEnrichr library GO Molecular Function 2018
Set type: genes annotated to a Gene Ontology molecular function

Genes (83):
Itpr, CG30378, grass, CG11638, aralar1, Syt12, Cad74A, azot, CG31650, Cbp53E, CG32812, Cadps, Nrg, Cad86C, ft, CanB2, Cad88C, Syt7, up, Acam, CG17272, Crys, Miro, CalpB, CadN2,
CalpA, CanB, SPARC, Syt1, ds, Syt4, CadN, CG17770, CG17271, Sytalpha, RyR, CG31960, Cnx14D, myd, Cam, CG9406, shg, TpnC73F, MICU1, Mctp, CG13526, fliI, Cpn, CG17698, CG5024,
TpnC47D, Frq1, Eip63F-1, scf, Sytbeta, CG31802, regucalcin, CG17593, Tctp, Dref, Scp2, kug, aay, TpnC41C, Ret, Stim, Cad87A, CG17493, CG13898, TpnC25D, Cad96Cb, Cad99C, Nca, Amy-p, TpnC4,
qua, Amy-d, Cad89D, Cals, Calx, Clic, smp-30, Esyt2
